# RHEBL1

Organism: Homo sapiens
Source: Harmonizome dataset Pathway Commons Protein-Protein Interactions
Set type: interacting protein
Association: protein-protein associations from low-throughput or high-throughput protein-protein interaction data
Measurement: association by data aggregation

Ras homolog enriched in brain like 1.  (NCBI Entrez Gene Database, 121268)

Genes (13):
- SMAD1 (SMAD family member 1)
- EIF4EBP1 (eukaryotic translation initiation factor 4E binding protein 1)
- NRF1 (nuclear respiratory factor 1)
- AKT1 (AKT serine/threonine kinase 1)
- MTOR (mechanistic target of rapamycin kinase)
- BMPR1B (bone morphogenetic protein receptor type 1B)
- TGFBR1 (transforming growth factor beta receptor 1)
- ACVR1 (activin A receptor type 1)
- SMAD2 (SMAD family member 2)
- SMAD4 (SMAD family member 4)
- TRAF2 (TNF receptor associated factor 2)
- TXNL4A (thioredoxin like 4A)
- PRKAB2 (protein kinase AMP-activated non-catalytic subunit beta 2)

Link: http://www.ncbi.nlm.nih.gov/gene/121268
